decreased histone H2B-K119 ubiquitination at double-strand break site during vegetative growth
Schizosaccharomyces pombe, PomBase single-locus phenotype annotations

A cellular process phenotype observed in the vegetative growth phase of the life cycle in which ubiquitination of lysine at position 119 of histone H2B occurs to a lower extent than normal in regions surrounding double-strand DNA breaks. Lysine 119 corresponds to the conserved C-terminal lysine of H2B.

Identifier: FYPO:0005608
Synonyms: decreased histone H2B conserved C-terminal lysine ubiquitination at double-strand break site during vegetative growth; decreased histone H2B-K119 ubiquitination at DSB during vegetative growth; decreased histone H2B-K119 ubiquitination at site of double-strand break during vegetative growth; reduced histone H2B-K119 ubiquitination at double-strand break during vegetative growth
Parent terms: is a decreased protein ubiquitination during vegetative growth; is a decreased histone H2B-K119 ubiquitination during vegetative growth

Genes whose perturbation gives this phenotype (1):
- htb1 (histone H2B Htb1): htb1-G52D (amino_acid_mutation, Not assayed or wild type, Chromatin immunoprecipitation experiment) PMID:38718864; htb1-P102L (amino_acid_mutation, Not assayed or wild type, Chromatin immunoprecipitation experiment) PMID:38718864
